Germinal center B cell, Lung, Non-small Cell Lung Cancer
Homo sapiens, CellMarker 2.0

Cell Ontology: CL:0000844
Papers: Intratumoral plasma cells predict outcomes to PD-L1 blockade in non-small cell lung cancer. Cancer cell 2022 (PMID 35216676)
Tissue: Lung
Condition: Non-small Cell Lung Cancer

Marker genes (13):
- H4C3 (H4 clustered histone 3): reported as HIST1H4C; experiment (PMID 35216676)
- STMN1 (stathmin 1): experiment (PMID 35216676)
- IRAG2 (inositol 1,4,5-triphosphate receptor associated 2): reported as LRMP; experiment (PMID 35216676)
- H2AZ2 (H2A.Z variant histone 2): reported as H2AFV; experiment (PMID 35216676)
- JSRP1 (junctional sarcoplasmic reticulum protein 1): experiment (PMID 35216676)
- PTTG1 (PTTG1 regulator of sister chromatid separation, securin): experiment (PMID 35216676)
- HMGA1 (high mobility group AT-hook 1): experiment (PMID 35216676)
- PCLAF (PCNA clamp associated factor): reported as KIAA0101; experiment (PMID 35216676)
- CCDC144A (coiled-coil domain containing 144A): experiment (PMID 35216676)
- RGS13 (regulator of G protein signaling 13): experiment (PMID 35216676)
- DERL3 (derlin 3): experiment (PMID 35216676)
- SLAMF7 (SLAM family member 7): experiment (PMID 35216676)
- HMGB2 (high mobility group box 2): experiment (PMID 35216676)
